Organism: Arabidopsis thaliana
Source: Plant Cistrome DAP-seq (O'Malley et al. 2016)
Assay: DAP-seq on native, methylated leaf genomic DNA
Peaks: 179
Target rule: peak summit from 1,000 bp upstream to 200 bp downstream of the gene start

Genes with a peak near their start (64):
AT4G11860 AT4G14480 AT4G19670 scpl18 AT1G56310 WNK1 AT5G13250 AXR1 AT5G17340 AT5G48590 UGT76E12 AT5G08660 WSD1 AT1G71140 AT4G16830 AT5G55070 VPS24.2 AT1G34270 AT2G01023 AT1G71480 AT5G08650 GEM AT2G37700 PNM1 FLS5
AT5G51150 AT1G11785 MIR171a AT3G46668 GIP1 AT5G44910 TUA2 CYSB AT1G32220 AT3G26140 AT1G09550 Hop1 AT4G10603 AT1G33050 AT1G08530 AT1G73110 GLN1;5 AT4G21745 AT5G23027 AT5G60963 TET12 CARB AT3G58877 SOS3 PFN2
MLP-300B IRT2 CPK9 CPN60B WRKY70 GA20OX3 RANBP1 AT3G32190 AT2G46250 AT3G10970 AT3G10974 AT5G63085 EXL7 AT5G60964

Regulon: AT2G31460 binding targets
Family: REMB3
Product: B3 domain protein, putative (DUF313)
GEO sample: GSM1925622
